# patella

Organism: Mus musculus
Source: Alliance of Genome Resources curated wild-type expression
Aspect: anatomical structure

Genes expressed here (1):
- Hoxa11 (homeobox A11): (TS27, RNA in situ) PMID:34010606

Identifier: EMAPA:35668
Parent terms: is a hindlimb bone; part of knee; part of hindlimb skeleton
